DG(18:3(6Z,9Z,12Z)/20:2(11Z,14Z)/0:0)
Homo sapiens, Harmonizome dataset HMDB Metabolites of Enzymes

Link: http://www.hmdb.ca/metabolites/HMDB07283
Set type: metabolite
Association: protein-metabolite associations by manual literature curation
Measurement: association by literature curation

Genes (120):
ROCK1, PRKCZ, PNLIPRP3, RASSF5, AWAT1, PRKCG, BRAF, PRKD3, ARHGAP29, VAV3, TRPC3, PNPLA4, PLCG2, PRKCB, PLCB1, RAF1, LIPF, PLCD4, RAPGEF2, ARHGAP45, AKAP13, PLEKHM1, PNPLA2, MYO9A, CDC42BPB,
STAC, PDZD8, PRKD1, PRKCE, VAV1, STAC3, DGAT2L6, SGMS2, PLCH1, PLCD3, CDC42BPA, PLCB4, DGKE, PRKCA, DGKZ, KSR1, PLPP1, PNLIP, DGKK, DGAT2, PLCZ1, AGK, PLCD1, KSR2, TNS2,
DGKA, PLCE1, UNC13A, MYO9B, CDC42BPG, PRKCI, RASGRP1, UNC13C, PNLIPRP2, CHPT1, CDS2, PLEKHM1P1, PITPNM1, ARHGEF2, GMIP, PLCH2, SGMS1, PRKCQ, PRKD2, ARHGEF28, CEL, SNTG1, DGKD, AWAT2, PLPP2,
PLCG1, STAC2, MOGAT2, PNPLA3, DAGLA, DAGLB, LIPE, PCYT1A, CHN2, RASGRP4, RASGRP2, LPL, PLCB2, DEF8, RASSF1, MOGAT3, DGKG, PNLIPRP1, RACGAP1, PLEKHM3, RASGRP3, LIPC, UNC13B, DGKQ, DGKI,
DGKH, PRKCH, TRPC7, PGS1, LIPG, PRKCD, ROCK2, CDS1, CHN1, CDIPT, GAL3ST1, DGKB, DGAT1, VAV2, MOGAT1, PLCB3, TRPC6, CIT, PLPP3, ARAF
